Set: cell differentiation in hindbrain
Species: Homo sapiens
Database: Harmonizome dataset GO Biological Process Annotations
Description: The process in which relatively unspecialized cells acquire specialized structural and/or functional features that characterize the mature cells of the hindbrain. Differentiation includes the processes involved in commitment of a cell to a specific fate. (Gene Ontology, GO_0021533)
Link: http://amigo.geneontology.org/amigo/term/GO:0021533
Set type: biological process
Association: gene-biological process associations from curated gene annotations
Measurement: association by literature curation

Genes (24):
FAIM2, PROX1, HERC1, ATP2B2, FOXA2, AGTPBP1, KNDC1, CACNA1A, PHOX2B, GATA2, ULK1, NFIX, LHX5, GRID2, RORA, CEND1, LDB1, LHX1, MTPN, CBLN1, ATP7A, ATXN2, WNT7A, NOG
